Felty Syndrome
Homo sapiens, DisGeNET, all sources

UMLS: C0015773
Class: Disease or Syndrome

Score below 0.1, mostly text-mined (13):
- HLA-DRB1 (major histocompatibility complex, class II, DR beta 1)
- RBM45 (RNA binding motif protein 45)
- FAS (Fas cell surface death receptor)
- EEF1A1 (eukaryotic translation elongation factor 1 alpha 1)
- HLA-A (major histocompatibility complex, class I, A)
- HLA-C (major histocompatibility complex, class I, C)
- HLA-DPB1 (major histocompatibility complex, class II, DP beta 1)
- IL10 (interleukin 10)
- STAT3 (signal transducer and activator of transcription 3)
- TAP2 (transporter 2, ATP binding cassette subfamily B member)
- TRBV20OR9-2 (T cell receptor beta variable 20/OR9-2 (non-functional))
- TNF (tumor necrosis factor)
- B3GAT1 (beta-1,3-glucuronyltransferase 1)
